sodium:phosphate symporter activity
Saccharomyces cerevisiae S288C, Gene Ontology annotations

Enables the transfer of a solute or solutes from one side of a membrane to the other according to the reaction: Na+(out) + phosphate(out) = Na+(in) + phosphate(in).

Identifier: GO:0005436
Synonyms: sodium/phosphate symporter activity
Parent terms: is a phosphate transmembrane transporter activity; is a solute:sodium symporter activity
Aspect: molecular function
Evidence codes: IBA biological aspect of ancestor; IDA direct assay; IMP mutant phenotype

Genes annotated directly (1):
- PHO89 (Pho89p): enables, IDA PMID:23216645; IMP PMID:9671031; IBA
